Interconversion of 2-oxoglutarate and 2-hydroxyglutarate
Rattus norvegicus, Reactome, Enrichment Map gene sets

Identifier: 10185755
Note: members projected from human orthologs

Genes (3):
L2hgdh Adhfe1 D2hgdh
